Transcription factor: JUN (Jun proto-oncogene, AP-1 transcription factor subunit) (part 5 of 11)
Species: Homo sapiens
Database: UniBind robust binding sites
Method: ChIP-seq peaks with a well-placed motif match, within 1000 bases of a transcription start site; from most of the collection's experiments

Genes with a site, most supported first, continued:
ENSG00000231529, TMEM63A, LIN9, ENSG00000275406, ITPKB, COG2, MAP10, KCNK1, ENSG00000289305, GNG4, ENSG00000229672, GATA3-AS1, ENSG00000235410, BAMBI, MTPAP, MIR3611, CUL2, ENSG00000226964, PRKG1-AS1, LOC105378305, CCDC6, ATOH7, SGPL1, ENSG00000289738, P4HA1,
PPIF, TMEM254, ENSG00000230091, KLLN, MLDHR, RNLS, ENSG00000289952, ANKRD22, ZDHHC16, EXOSC1, LZTS2, KAZALD1-DT, ADD3, NHLRC2, DCLRE1A, FHIP2A, WDR11, WDR11-DT, AL731566.3, PTPRE, PWWP2B, ENSG00000289568, TMEM80, POLR2L, ZNF195,
AC113331.1, FAR1, ENSG00000254791, RRAS2, TMEM86A, C11orf91, LMO2, ABTB2, PAMR1, AC044839.2, PEX16, CHRM4, CSTPP1, LINC02735, ENSG00000254601, ENSG00000280010, FAM111A-DT, LOC100422399, MRPL16, TKFC, TMEM216, RAB3IL1, LRRN4CL, POLR2G, RCOR2,
TRPT1, BAD, GPR137, MEN1, MRPL49, FAU, TALAM1, DRAP1, C11orf68, SLC29A2, UNC93B1, LINC01537, ATG16L2, AP002761.4, PLEKHB1, ENSG00000255136, EED, ENSG00000288809, ME3, FZD4-DT, BKGD, ENSG00000284057, PANX1, TMEM123, TMEM123-DT,
ZC3H12C, LINC02703, AP001267.1, DRC12, ARHGEF12, JHY, GSEC, FBXL14, TEAD4, TSPAN9, C12orf57, RNU7-1, U47924.2, EMG1, PHB2, ENSG00000290146, M6PR, STYK1, LINC02366, ETV6, RPL23AP66, DDX47, ERGIC2, DDX11, DDX11-AS1,
ETFBKMT, ENSG00000255760, LRRK2, LINC01779, AC008083.3, DAZAP2, KRT5, HOXC13, HOXC4, RNF41, CS, STAT2, ENSG00000274823, AGAP2-AS1, ATP23, SLC16A7, ENSG00000288591, RPL21P18, DYRK2, ENSG00000257512, HAL, ENSG00000257878, APAF1, CHPT1, APPL2,
AC078874.1, ENSG00000289311, ATXN2, ATXN2-AS, SLC8B1, VSIG10, RNU4-1, HNF1A, ENSG00000256742, BCL7A, ENSG00000257097, CLIP1, ENSG00000289831, OGFOD2, ENSG00000256028, ENSG00000280381, AC068790.2, ZNF664, ENSG00000274874, PUS1, ENSG00000255992, FBRSL1, EEF1AKMT1, XPO4, CDK8,
ALG5, EXOSC8, PROSER1, NHLRC3, TSC22D1, LINC01198, LRCH1, SUCLA2-AS1, EBPL, SPRYD7, PCDH9, BORA, MZT1, MIR17HG, ENSG00000289878, DZIP1, ENSG00000286334, TPP2, CDC16, ENSG00000259060, TRAJ61, ENSG00000270433, RNF31, COCH, RNU6-8,
TRAPPC6B, KLHL28, TOGARAM1, DNAAF2, CDKL1, AL359397.1, TMX1, AL365295.2, NAA30, CDC50B, HIF1A-AS3, MTHFD1, ENSG00000234911, RAD51B, ACTN1, ENSG00000258689, MAP3K9-DT, NPC2, ISCA2, SPTLC2, LINC00642, LINC02317, VRK1, AL132712.1, ZBTB42,
CEP170B, NUDT14, ENSG00000257622, GABRA5, OTUD7A, AQR, FSIP1, LOC105370941, GPR176, BAHD1, RTF1, MAPKBP1, TTBK2, SLC12A1, PYGO1, ENSG00000285805, TEX9, AC025271.4, ENSG00000278513, CA12, LINC02259, UBE2Q2, CIB2, MTHFS, AC015871.7,
KLHL25, TICRR, NR2F2-AS1, ENSG00000251209, AC024651.2, MCRIP2, NUBP2, SPSB3, AC005606.2, ECI1, CCNF, SNORA3C, FLYWCH2, LOC124900372, SLX4, GRIN2A, SNN, RRN3, ENSG00000260735, GGA2, PAGR1, MVP, SEPTIN1, SHCBP1, HEATR3,
ENSG00000259843, CYLD, CYLD-AS1, MIR3181, OGFOD1, NUP93, NUP93-DT, DOK4, USB1, ZNF319, NDRG4, TK2, ENSG00000289415, SLC12A4, CDH1, AARS1, CHST4, AC136285.3, AC010538.1, CDK10, RPH3AL, ENSG00000262294, METTL16, UBE2G1, MINK1,
C17orf107, CHRNE, EIF4A1, ENSG00000264772, ENSG00000214999, CFAP52, STX8, TVP23C, TVP23C-CDRT4, NCOR1, GID4, CORO6, AC127024.2, AC127024.3, RHOT1, CDK5R1, SLFN12L, ZNHIT3, AATF, TADA2A, MIR4734, AC006449.6, LASP1, IGFBP4, CCR7,
KRTAP2-4, KRTAP4-6, TUBG2, BECN1, MIR6781, GJC1, HEXIM2, ENSG00000224505, WNT3, AC068234.3, CBX1, COL1A1, ENSG00000253102, MYCBPAP, AC021491.1, AC005920.1, AC005920.3, UTP18, AC015912.1, TACO1, LIMD2, TCAM1P, ENSG00000270714, ENSG00000289587, PITPNC1,
C17orf58, MAP2K6, ENSG00000267653, SUMO2, GRB2, UNC13D, TRIM47, EXOC7, PRPSAP1, EIF4A3, ENSG00000279259, MCRIP1, ANAPC11, ALYREF, CSNK1D, ENSG00000287737, AC132872.1, HEXD, OGFOD3, ANKRD12, ENSG00000279962, ENSG00000265888, AC017100.1, AC009831.1, ZNF397,
SNORD58A, MBD2, ENSG00000252284, AC105094.2, CCDC102B, TIMM21, FBXO15, SHC2, RPS15, AP3D1, LMNB2, ENSG00000288906, ENSG00000266959, ENSG00000279590, PIP5K1C, CHAF1A, PLIN3, KDM4B, CAPS, AC104532.2, RFX2, MCOLN1, S1PR2, ZNF791, ZNF490,
ZSWIM4, BRME1, CC2D1A, PTGER1, FAM32A, ENSG00000279172, RAB3A, SUGP2, ARMC6, TMEM161A, ZNF93, AC092279.1, C19orf12, ENSG00000289030, URI1, KCTD15, ZNF302, SCGB2B2, ENSG00000279329, TMEM147, TMEM147-AS1, U2AF1L4, ENSG00000188223, PSENEN, ENSG00000267120,
ZNF382, ZNF461, CATSPERG, ENSG00000288919, AKT2, ITPKC, EGLN2, TGFB1, AC243960.3, ENSG00000289298, LOC105372424, BICRA, BICRA-AS2, LIG1, ZSWIM9, SYNGR4, IZUMO1, ENSG00000268669, PTOV1, PTOV1-AS1, SPACA6, ZNF350, ZNF615, NDUFA3, OSCAR,
ENSG00000224579, ZNF134, ENSG00000236008, ID2-AS1, ODC1, ENSG00000257135, SLC66A3, GREB1, SMC6, GEN1, RAB10, OST4, KHK, NRBP1, KRTCAP3, GCKR, GALM, LINC01914, TMEM17, MIR4434, BMP10, TIMCC, AC022201.2, ATP6V1B1-AS1, ALMS1,
ENSG00000285068, DUSP11, TET3, AC009309.1, TMEM131, CHST10, LINC01849, GCC2, MERTK, ZC3H6, ERCC3, AC068282.1, MAP3K2, MAP3K2-DT, KIF5C, ARL6IP6, PRPF40A, ITGA6, MAP3K20, PDE11A, UBE2E3, DNAJC10, GULP1, SGO2, SNORD70,
NRP2, GPBAR1, AP1S3, DOCK10, NPPC, ENSG00000279218, LOC101927896, IFT54, ASB1, AC124861.1, DUSP28, PPP1R7, PASK, LINC03100, ENSG00000291147, STK35, SNRPB2, AL034428.1, KAT14, ENSG00000237259, RALGAPA2, ACSS1, PXMP4, ERGIC3, NDRG3,
MTCL2, SNHG17, SNHG11, TTPAL, ACOT8, ZSWIM3, NCOA3, ENSG00000228663, ENSG00000287886, AC006076.1, APCDD1L, ATP5F1E, ENSG00000289837, CABLES2, SLCO4A1, SLCO4A1-AS1, PPDPF, HELZ2, RTEL1, BTG3, RWDD2B, URB1, ENSG00000256073, TMEM50B, ITSN1,
CRYZL1, LINC00160, RIPK4, ENSG00000289513, PFKL, HIRA, ENSG00000281548, ENSG00000289960, TANGO2, TMEM191A, SDF2L1, MIR301B, ZNF280B, PRAME, PRAME-AS, ZNF70, CHCHD10, LRRC75B, CCDC117, SEC14L2, TCN2, DUSP18, EIF4ENIF1, AL096701.4, ENSG00000231467,
PLA2G6, KDELR3, SYNGR1, SLC25A17, EP300, ENSG00000235513, ENSG00000182057, CYB5R3, ARFGAP3, ENSG00000279642, MIR3667HG, MIR6821, IRAK2, ENSG00000272410, GHRLOS, CHCHD4, FGD5-AS1, CAPN7, COL6A4P1, SH3BP5, LINC00690, AC010139.1, UBE2E2, UBE2E2-DT, UBE2E1,
AC099535.2, EOMES, CMTM7, UBP1, ENSG00000289169, ENSG00000252409, SEC22C, CCDC13, ZNF445, ZNF35, NDUFAF3, KLHDC8B, USP4, RPL29, STIMATE, STIMATE-MUSTN1, AC097015.1, CCDC66, ABHD6, PXK, AC116036.2, SUCLG2, SUCLG2-DT, ROBO1, TOMM70,
LNP1, LINC01990, CD47, OSBPL11, FAM86JP, LINC02614, PLXND1, AMOTL2, ENSG00000288700, NCK1, NCK1-DT, XRN1, LINC00881, ENSG00000289409, GOLIM4, TNIK, RNU6-681P, DCUN1D1, CAMK2N2, EIF4A2, AC112907.3, TPRG1, P3H2, FAM43A, DYNLT2B,
TM4SF19-AS1, ENSG00000272741, ENSG00000248564, NOP14, GRK4, MED28, MED28-DT, ATP5MGP3, TMEM33, ENSG00000249771, ATP8A1, ENSG00000260519, TEC, CENPC, CXCL11, RPL36P8, FRAS1, AC104063.1, WDFY3, WDFY3-AS2, PKD2, AC131944.1, RPL31P24, AC019131.1, SEC24D,
AC053545.1, MFSD8, ABHD18, ENSG00000196951, CLGN, HHIP-AS1, SMAD1, MIR7849, CTSO, ENSG00000289249, GALNT7, TRAPPC11, RWDD4, ENSG00000249539, RAD1, BRIX1, LIFR-AS1, ENSG00000289699, PAIP1, NNT, NDUFS4, ARL15, ENSG00000288957, ESM1, GPX8,
KIF2A, ENSG00000288643, TRIM23, TRAPPC13, SHLD3, LOC124900212, CDK7, ENSG00000249085, ENSG00000242602, AGGF1, ENSG00000285000, MTX3, RPS23, ENSG00000205464, WDR36, AC008572.1, EPB41L4A-DT, APC, TMED7, TMED7-TICAM2, LOC105379158, GRAMD2B, C5orf63, ENSG00000279446, HINT1,
CSF2, RPS13P6, ENSG00000246323, RNF14, NDFIP1, SPRY4, DPYSL3, RPS14, ENSG00000254333, ZNF300, MIR378H, AC008676.1, ADAM19, ENSG00000289702, ENSG00000289170, ENSG00000290019, ERGIC1, ENSG00000253428, MGAT4B, MIR4638, AL445430.2, AL353152.2, H2AC6, ENSG00000291338, ENSG00000216331,
AL645939.4, DHX16, RNF5, AL662884.1, BLTP3A, PPIL1, KCNK5, FRS3, PRICKLE4, USP49, C6orf132, SLC29A1, CILK1, KILH, RAB23, RNU6-411P, TTK, GPR63, FBXL4, MTRES1, FOXO3, SMPD2, PPIL6, MICAL1, ENSG00000236347,
MCM9, AL137009.1, RSPO3, SLC2A12, ENSG00000220412, MTRF1L, RGS17, RNU6-293P, RSPH3, TAGAP-AS1, CEP43, Z94721.1, ENSG00000272980, Z94721.3, PSMB1, PRKAR1B, AC092428.1, ZDHHC4, MIOS, ENSG00000272894, COXFA4, AC007029.1, GIRGL, LINC02981, ENSG00000234336,
NT5C3A, ENSG00000228015, BMPER, DPY19L2P1, YAE1-DT, YAE1, ENSG00000106540, AC004837.3, POLD2, H2AZ2-DT, CCT6A, ZNF680, CLIP2, ENSG00000287815, GTF2IRD2, ENSG00000277072, ENSG00000289346, ENSG00000290833, RCC1L, POM121C, POMZP3, SEMA3A, AC003991.1, STEAP2, STEAP2-AS1,
AC002456.1, MTERF1, LOC112267986, CASD1, TRIM56, AP1S1, ENSG00000232445, POLR2J, IMMP2L, MDFIC, MIR6132, RNA5SP241, SSMEM1, CHCHD3, RNU6-92P, EXOC4, ZC3HAV1, SLC37A3, AC004918.4, TRBV7-3, PRSS3P1, PRSS2, CASP2, ENSG00000231840, RNY1,
GHET1, CDK5, SLC4A2, ZNF596, AC004908.2, ENSG00000288985, FBXO25, PPP1R3B, TNKS, AC069185.1, CHMP7, INTS9, HMBOX1, MAK16, CHRNA6, PRKDC, ENSG00000288818, NSMAF, EYA1, RNU6-1300P, OSGIN2, FSBP, TSPYL5, MATN2, POP1,
RIDA, RNU7-84P, MAL2, AF228727.1, MIR7848, MINCR, ZNF696, TOP1MT, ENSG00000181135, PPP1R16A, COMMD5, LOC124902108, RNU6-1327P, ECM1P1, MLLT3, AL356489.1, LOC100420114, PIGO, PIGO-AS1, LOC101926948, PGM5P2, PTAR1, ENSG00000270954, RASEF, SHC3,
AL355607.1, ZNF367, CORO2A, LOC100288416, TMEM245, LPAR1, PTBP3, ENSG00000227482, CDK5RAP2, ZBTB26, PSMB7, SLC27A4, ODF2, ZDHHC12, ENSG00000223478, SPOUT1, FNBP1, LOC128092248, SEC16A, C9orf163, TMEM141, ENSG00000272896, PHPT1, ENSG00000288873, FBXW5,
C8G, AL807752.2, DPP7, ARSD, ENSG00000229083, PPEF1, PDHA1, PHEX, GK, CHST7, JADE3, FAM156A, MSN, ENSG00000231809, PJA1, SH3BGRL, HMGN5, DIAPH2, TSPAN6, PLS3, DOCK11, NKRF, ENSG00000289864, SMARCA1, STK26,
HMGB3, ZNF185, ATP6AP1, ATP6AP1-DT, BRCC3, CLIC2, MTCO3P12, MTATP8P1, MTATP6P1, VWA1, ATAD3B, ARHGEF16, ICMT, ENSG00000232912, H6PD, RNA5SP40, FHAD1, MST1L, ATP13A2, ENSG00000288636, LINC02783, ARHGEF10L, AL139254.3, LDLRAP1, HMGN2,
ENSG00000233246, ZMYM4, PPIEL, BMP8B, LOC101929536, TMEM53, ARMH1, CMPK1, ZFYVE9, PCSK9, NFIA-AS1, LRRIQ3, FPGT, FPGT-TNNI3K, MSH4, ADGRL4, TTLL7, CTBS, MCOLN3, ENSG00000267561, CNN3, SLC35A3, AC118553.1, ENSG00000283761, AC099670.3,
EXTL2, GSTM3, MOV10, DENND2C, ATP1A1, RNVU1-15, NBPF20, LIX1L, BCL9, NBPF9, SF3B4, VPS45, ENSG00000285184, CIART, ENSG00000289041, RN7SL600P, AL590133.1, C2CD4D, ENSG00000234614, S100A11, PBXIP1, LENEP, ENTREP3, CLK2, ASH1L,
MSTO1, SYT11, TSACC, CCT3, AIM2, SNHG28, LOC124904434, SLAMF7, MPZ, RGS4, TMCO1, POGK, LINC01363, GPR161, PIGC, CRYZL2P, FAM20B, QSOX1, LHX4, ENSG00000226570, PRG4, PHLDA3, ENSG00000288925, SOX13, AL592146.2,
LEMD1, TRAF3IP3, AL034351.3, BATF3, H2BC27P, RBM34, ENSG00000289114, FMN2, RN7SL148P, ZNF496, ZNF672, AL355303.1, RN7SL445P, SFTA1P, BEND7, MIR4293, ENSG00000279631, ENSG00000279819, ENSG00000228667, RNU6-1067P, ENSG00000289412, ZNF32, CEP164P1, ZFAND4, ERCC6,
PHYHIPL, ADO, SIRT1, MYPN, LOC124902444, DNAJB12, AP3M1, DUSP13B, ENSG00000226659, GRID1-AS2, STAMBPL1, LOC124902477, EXOC6, RBP4, MRPL43, TWNK, RNU6-1231P, CNNM2, LOC107984265, TCF7L2, ADRB1, AFAP1L2, SHTN1, AC023283.1, FANK1,
LINC00601, BET1L, PANO1, PRADX, CTSD, AC068580.1, ENSG00000250644, SYT8, EIF3F, NRIP3, NRIP3-DT, TRAF6, API5, FREY1, DGKZ, CKAP5, LRP4-AS1, LRP4, SPI1, PTPRJ, SSRP1, ENSG00000255073, ENSG00000289621, TMEM132A, DAGLA,
TMEM258, MIR611, FEN1, AHNAK, ATG2A, SPDYC, SF3B2, FAM86C2P, ENSG00000289908, TESMIN, MRPL48, KLHL35, LINC02757, ENSG00000255115, FZD4, ENSG00000250519, MMP1, MMP13, PDGFD, RNU7-187P, ZW10, MIR4492, HYOU1, GRIK4, HSPA8,
AP000926.2, OR8Q1P, HYLS1, TIRAP, ITFG2-AS1, CCND2, ENSG00000285901, ENSG00000285238, LPCAT3, CLSTN3, RIMKLB, AC006581.1, CLEC2B, ENSG00000255790, LRP6, MIR614, PLBD1, PLBD1-AS1, ENSG00000276058, RESF1, ALG10, AC121338.2, ENSG00000257763, TROAP, PRPF40B,
CERS5, CELA1, CSAD, ZNF740, HOXC13-AS, TMT1B, ZBTB39, LRP1-AS, ENSG00000257818, LGR5, ENSG00000257497, BBS10, ENSG00000257894, NDUFA12, BLTP3B, BLTP3B-DT, RPL9P24, WASHC3, DDX54, RITA1, RBM19, LINC00173, PXN-AS1, MLEC, PITPNM2,
TCTN2, BRI3BP, AC079949.3, EP400, MICU2, LINC00327, LINC00426, UBE2L5, AL353648.1, ENSG00000236094, PDS5B, NRAD1, RUBCNL, RCBTB1, RNASEH2B, GUCY1B2, VPS36, ENSG00000250299, ENSG00000273784, CLDN10, NALCN, FGF14-IT1, FGF14-AS2, COL4A2, COL4A1,
CARS2, NDRG2, TRAV8-2, SLC7A7, HAUS4, MIR4707, ENSG00000259529, RABGGTA, AL096870.6, AL096870.8, NOVA1, NOVA1-DT, LINC02293, ENSG00000287142, GEMIN2, LRR1, FERMT2, LINC02331, DACT1, SLC39A9, ERH, SIPA1L1-AS1, AC005280.1, AC005280.2, ENSG00000285006,
FLRT2-AS1, PTPN21, FOXN3, TTC7B-AS2, ITPK1, DICER1, GLRX5, EML1, CRIP1, ENSG00000257341, ATP10A, EMC7, PGBD4, CDIN1, GCHFR, AFG2B, SLC27A2, MYO1E, ZNF609, MTFMT, DPP8, PIAS1, ENSG00000235420, THAP10, ENSG00000275527,
CSK, ULK3, SIN3A, SNX33, SKIC8, AC090607.5, FAH, ZNF592, PDE8A, POLGARF, ENSG00000275674, ENSG00000259275, LINS1, ASB7, CHSY1, PCSK6, MIR5587, JMJD8, FBXL16, ENSG00000279255, LMF1, TEDC2, ENSG00000260874, ENSG00000215154, LOC652276,
LOC101929566, AC004233.2, AC108134.3, LOC124903629, TIGD7, ZNF597, PAM16, TXNDC11, CPPED1, KNOP1, GPRC5B, KIF22, ZNF688, AC002310.2, CTF1, FUS, RUSF1, RUSF1-DT, AC074050.2, CLUHP3, LONP2, NUDT21, CFAP20, ENSG00000260927, CDH16,
CIAO2B, CES2, THAP11, AC099314.1, NFAT5, MIR1538, WWP2, CFDP1, AC009163.7, VN2R10P, DYNLRB2, ENSG00000259867, AC099524.1, ENSG00000289733, MPHOSPH6, ENSG00000261029, MLYCD, FBXO31, CHMP1A, SPATA33, ZNF276, CENPBD1P, AFG3L1P, TLCD3A, GEMIN4,
DBIL5P, NXN, RPA1, SMYD4, AC090617.2, TRPV3, LOC105371509, ENSG00000262067, CHRNB1, RANGRF, ELAC2, NEK4P2, AC022596.2, DHRS7B, GIT1, AC005562.1, ENSG00000248121, ENSG00000290395, LNCMB1, AC005899.8, MMP28, GGNBP2, AC243585.1, LOC101929494, EPOP,
ENSG00000265460, MSL1, SMARCE1, AC073508.3, RPL27, ENSG00000233483, KANSL1-AS1, ENSG00000289729, NFE2L1, AC015795.1, COIL, MIR142, ENSG00000290039, MED13, DCAF7, ENSG00000288894, MIR6080, ARHGAP27P1-BPTFP1-KPNA2P3, APOH, RNA5SP444, SLC16A6, WIPI1, KCNJ2, NAT9, SLC38A12,
HID1, CASKIN2, TSEN54, MYO15B, GALK1, AC005837.4, SYNGR2, ENSG00000267676, CANT1, AC116025.2, SLC26A11, SGSH, ENSG00000280351, RAC3, DCXR, DCXR-DT, ENSG00000266373, NDUFV2, ENSG00000265257, ENSG00000288939, ENSG00000263682, LDLRAD4, GATA6-AS1, GATA6, RIOK3,
TTC39C-AS1, B4GALT6, RNF138, ENSG00000265008, ZNF396, GALNT1, MIR3929, TPGS2, KIAA1328, SETBP1-DT, SMAD2, DYM, C18orf32, AC100778.3, MIR1539, FGF22, MIR3187, ABCA7, CIRBP-AS1, GAMT, KLF16, LSM7, ZNF57, CACTIN-AS1, SNORD37,
GTF2F1, ENSG00000214347, MIR6790, ENSG00000268614, NFILZ, SMARCA4, CNN1, ELOF1, GADD45GIP1, CYP4F3, ENSG00000279198, KLF2, MED26, ENSG00000141979, MRPL34, BST2, BISPR, PGLS, PGLS-DT, ISYNA1, REX1BD, CRTC1, ENSG00000213999, ZNF276-AS1, ENSG00000289378,
HAMP, LINC01531, COX6B1, ZNF146, ZNF565, ZNF567, ENSG00000225975, ZNF570, ZNF569, PSMC4, GSK3A, ENSG00000279539, XRCC1, L34079.3, ZNF296, GEMIN7, GIPR, TMEM160, AC010519.1, SELENOW, GYS1, AC011495.3, FUZ, SIGLEC10, ZNF264,
ZNF773, LOC124904784, ZNF324B, RSAD2, YWHAQ, LOC100506405, TRIB2, AC009486.2, WDCP, TP53I3, MRPL33, ENSG00000271443, RPL36AP14, CIMIP6, RPS27A, CLHC1, RNU6-634P, ENSG00000233723, PELI1, LINC02579, ACTR2, ENSG00000273763, MEIS1, LINC01812, C2orf78,
ENSG00000257800, MOB1A, TACR1-AS1, RMND5A, RNF103-CHMP3, ENSG00000283270, ENSG00000291126, AC092168.2, CREG2, LIMS1-AS1, RGPD8, RABL2A, RPL23AP7, AC097532.2, AC097532.3, ORC4, MBD5, PKP4, SP3, AGPS, AGPS-DT, OSBPL6, PLEKHA3, SATB2-AS1, NDUFB3,
HYCC2, IKZF2, XRCC5, DIRC3, ARPC2, RNF25, STK36, STK16, GLB1L, EPHA4, MRPL44, RNA5SP121, DIS3L2, EFHD1, MSL3P1, ARL4C, SH3BP4, RNU1-31P, HES6, AC016999.1, D2HGDH, AC114730.1, RAD21L1, RASSF2, JAG1,
FRG1CP, ENSG00000291100, PDRG1, NECAB3, AL121906.1, DYNLRB1, DLGAP4-AS1, VSTM2L, L3MBTL1, HNF4A, LINC01260, RNU6-563P, KCNG1, ENSG00000236352, VAPB, SYCP2, LOC105372705, MTG2, ENSG00000289537, AL357033.3, NKAIN4, ARFGAP1, RTEL1-TNFRSF6B, SAMSN1, C21orf91,
MX2, TMEM97P1, ADARB1, AP001476.3, AC007666.2, DGCR2, MRPL40, AC007731.3, SERPIND1, PI4KA, GNAZ, PITPNB, TTC28-AS1, ENSG00000277460, NIPSNAP1, ASCC2, MTMR3, ENSG00000279699, AC004832.5, SFI1, LARGE1, TST, ENSG00000235237, PICK1, TOMM22,
ENSG00000228274, CBX6, APOBEC3F, ADSL, RBX1, POLR3H, SIRAL2, SMC1B, RIBC2, WNT7B, CERK, CHKB, SETMAR, RPL13AP27, AC090948.2, PDCD6IP, PDCD6IP-DT, AC099332.1, RPL7AP83, AC006058.3, ZNF501, CDC25A, CCDC71, DAG1, BSN,
BSN-DT, MON1A, RBM5, CISH, MANF, ENSG00000288988, POC1A, ALAS1, PPM1M, SFMBT1, ENSG00000280417, ACTR8, FRMD4B, EIF4E3, ENSG00000163602, AC109129.1, ENSG00000242759, BBX, ENSG00000240766, GSK3B-DT, WDR5B, ENSG00000242531, WDR5B-DT, HACD2, ENSG00000239523,
7SK, ENSG00000280042, ALG1L1P, ZXDC, FAM86HP, NME9, DIPK2A, ENSG00000242908, SSR3, LINC00886, IL12A-AS1, ENSG00000279673, PIK3CA, PIK3CA-DT, ZNF639, ALG3, EEF1AKMT4, EEF1AKMT4-ECE2, VPS8, MCF2L2P1, ENSG00000289971, ST6GAL1, MIR28, SLC26A1, FGFRL1,
ZFYVE28, CFAP99, SH3BP2, MRFAP1L2, BLOC1S4, ABLIM2, ENSG00000289201, UGDH, UGDH-AS1, PDS5A, SLAIN2, OCIAD2, SPATA18, USP46, USP46-DT, POLR2B, UGT2A3, ADAMTS3, SCARB2, AC104785.1, SYNPO2, USP53, ENSG00000178636, PDE5A, FGF2,
FAT4, INTU, HHIP, FHIP1A-DT, FHIP1A, TMA16, KLHL2, SAP30, WWC2-AS1, STOX2, LINC02363, MIR3945HG, TRIML2, TMEM183AP2, PRLR, ANXA2R-AS1, LINC02057, PPWD1, TMEM171, FAM169A, S100Z, ENSG00000254170, ARSB, TENT2, COX7C,
GGCTP1, FABP5P5, AC024587.2, MAN2A1, SLC12A2, SLC12A2-DT, CDC42SE2, CDC23, ENSG00000250692, ZMAT2, SMIM3, SAP30L, SAP30L-AS1, LINC02202, AC134043.2, ENSG00000249738, SH3PXD2B, RN7SL684P, TBC1D9B, MAPK9-DT, TRIM41, AL031123.2, RREB1, TXNDC5, SLC35B3,
ENSG00000285219, TMEM170B, AL022724.2, LINC01108, ENSG00000234261, ENSG00000271888, SLC17A3, H4C1, ENSG00000291336, LOC101928743, H4C13, SNHG32, PRRT1, SMIM29, ANKS1A, C6orf89, ENSG00000124593, PTK7, EXOSC8P1, LRRC1-DT, LINC00680, LOC101927293, ENSG00000283352, ENSG00000289911, SDHAF4,
KHDC1, RPL26P20, HMGN3, LCA5, AL391840.3, ENSG00000279659, BCKDHB, SLC35A1, LYRM2, FAXC, ARMC2, CDC40, SLC60A2, SLC60A2-DT, ENSG00000287933, TSPYL1, LOC124901391, HEY2, TRMT11, ARHGAP18, L3MBTL3, RBM11P1, COX5BP2, VTA1, NMBR,
ADGRG6, ADAT2, STX11, EPM2A, AL023806.1, TAB2, AL117344.2, ZDHHC14, ACAT2, SOD2-OT1, LPAL2, AL627443.3, FAM20C, GPR146, LFNG, AC072054.1, GLCCI1, AC007128.2, AHR, MACC1, SNHG26, SNORD93, ENSG00000253552, JAZF1, ENSG00000237004,
ENSG00000231916, PPIA, HUS1, EGFR, ENSG00000230882, EIF4EP4, ENSG00000233491, PCLO, STEAP1, CDK6, TRIM4, LAMTOR4, ENSG00000288976, TRAPPC14, ORAI2, CBLL1, CBLL1-AS1, TMEM168, FOXP2, PODXL, LOC101928782, IFT56, ZNF425, ZNF282, TMUB1,
RBM33, RBM33-DT, AC009403.2, AGPAT5, ENSG00000249898, LOC105379224, XKR6, TUSC3, ASAH1, INTS10, CCAR2, EGR3, MIR3622B, MIR3622A, FBXO16, BRF2, KAT6A, MCMDC2, ZNF704, E2F5, ENSG00000260493, PDP1, MIR378D2HG, MIR378D2, RPL34P18,
SDC2, VPS13B, VPS13B-DT, ATP6V1C1, AP003550.1, EBAG9, EBAG9UORF, RN7SKP155, LRATD2, ENSG00000254275, ASAP1, ENSG00000272172, PUF60, ENSG00000287222, AC234917.1, GPAA1, CPSF1, AC233992.3, SLC33A2, NFIB, DMRTA1, MOB3B, ENSG00000285103, ZNG1E, AL499602.1,
KIF27, ENSG00000289031, PHF2, FOXE1, ENSG00000234502, SLC44A1, NDUFA8, MORN5, GAPVD1, LMX1B, LMX1B-DT, ZBTB34, AL162586.2, DOLPP1, AL592211.2, PRRC2B, WDR5, ENSG00000273249, GPSM1, NALT1, MIR4674, SNORA17B, CLIC3, RNF224, EHMT1,
ARRDC1-AS1, GTPBP6, CSF2RA, MOSPD2, FANCB, ZRSR2, CTPS2, SCML2, AL121578.3, AC092268.2, AL591212.1, IQSEC2, HSD17B10, SPIN4, LINC01278, ARHGEF9, LOC128031833, CHIC1, MAP2K4P1, ATP7A, ENSG00000248503, BRWD3, LOC124905202, ARMCX1, ARMCX6,
TCEAL1, MID2, LOC101928335, ENSG00000289365, RTL9, OCRL, LOC105373334, IGSF1, LOC124905218, HPRT1, PABIR2, ENSG00000284994, NAA10, G6PD, ENSG00000288258, MTCP1, ENSG00000289826, NADK, TPRG1L, AL513320.1, LRRC47, PHF13, FBXO6, KIAA2013, PLOD1,
TNFRSF8, ENSG00000224321, CAPZB, CAMK2N1, DDOST, KIF17, ELOA, CEP85, ZNF683, ENSG00000289452, AL512408.1, GPATCH3, NUDC, TRNAU1AP, TINAGL1, NHSL3, SMIM12, MEAF6, LOC130932201, TMCO2, AC093151.8, MED8, SZT2, HYI, HYI-AS1,
RNF220, HPDL, ATPAF1, STIL, SCP2, AC096536.3, PRKAA2, MYSM1, AC099791.3, AC103591.3, MCOLN2, DNAI3, AC092807.2, HS2ST1, SELENOF, HFM1, GFI1, AL049796.1, LOC124905716, AGL, LOC101928334, HENMT1, AL160171.1, ENSG00000251484, CSF1,
SLC6A17, WDR77, ATP5PB, TTF2, CD101-AS1, TRIM45, ZNF697, NBPF8, AC245014.1, LOC124904411, C1orf54, SEMA6C, ENSG00000289288, PSMD4, TUFT1, AL365436.2, RIIAD1, TDRKH, TDRKH-AS1, GATAD2B, AL358472.4, RUSC1, RUSC1-AS1, IQGAP3, LRRC52-AS1,
ENSG00000224358, ENSG00000234142, PRDX6, ENSG00000287808, NCF2, ENSG00000289581, ENSG00000235083, NR5A2, LRRN2, PFKFB2, CD34, TRAF5, MIR3122, AC096642.1, AL929091.1, TLR5, NVL, PARP1, TRIM11, AL139288.1, LINC02815, MIR1182, SIPA1L2, AL122008.1, AL732292.2,
AL139161.1, AL133390.1, AL590483.1, CATSPERE, ZNF496-DT, ENSG00000289728, AKR1C1, TUBAL3, USP6NL, RSU1, LOC105376435, ARL5B, DNAJC1, ENSG00000232624, SVIL-AS1, LOC105376473, ENSG00000226386, CCNY, AC068898.2, FAM13C, CDK1, RHOBTB1, LOC107984236, HERC4, HNRNPH3,
PBLD, RPS12P17, MACROH2A2, ZSWIM8, KAT6B, COMTD1, RNA5SP321, SFTPA2, RNU1-19P, AL157893.2, HTR7, RPP30, TBC1D12, CC2D2B, RNU6-1274P, COX15, CUTC, ENSG00000285932, FBXW4, AC010789.2, ENSG00000203497, DENND10, LINC02930, STK32C, CFAP46,
SIGIRR, PIDD1, AP006621.1, CHID1, TOLLIP-DT, AC124057.1, CDKN1C, TRIM21, ENSG00000291144, TRIM34, TRIM3, ZNF215, AC087280.2, AKIP1, ENSG00000290957, ENSG00000171714, ANO3, RAG1, ENSG00000280331, ALX4, LARGE2, ARFGAP2, ACP2, OSBP, MYRF-AS1,
INCENP, GANAB, SLC22A20P, ENSG00000278217, SCYL1, ENSG00000279093, C11orf86, TPCN2, FCHSD2, UCP2, AP003717.4, C2CD3, PPME1, TPBGL, TMEM135, ENSG00000278953, AMOTL1, ENSG00000270689, ENSG00000270578, ARHGAP42, ARHGAP42-AS1, CFAP300, WTAPP1, RDX, HSPB2,
HSPB2-C11orf52, NNMT, TAGLN, MPZL2, ENSG00000280032, ENSG00000289124, NECTIN1, ENSG00000254854, SCN3B, ENSG00000255045, ROBO4, EI24, LOC105369558, ARHGAP32, IGSF9B, ITFG2, ENSG00000258325, AKAP3, NDUFA9, ENSG00000255639, PTMS, P3H3, MIR200CHG, U47924.1, AC018653.3,
CREBL2, GPR19, CDKN1B, ATF7IP, ENSG00000244573, ENSG00000290040, PIK3C2G, MRPS35, ENSG00000256377, IPO8, AC012673.1, ENSG00000226472, ENSG00000290531, DNM1L, ENSG00000274293, CNTN1, ZNF641, AC090115.1, ARF3, ENSG00000272822, ACVR1B, SPRYD3, SLC61A1, MYG1-AS1, HOXC9,
COXFA4L2, ARHGEF25, RPSAP52, IRAK3, AC025423.1, RAB3IP-DT, SLC6A15, TMTC3, CEP290, CLLU1, NR2C1, USP44, NTN4, IKBIP, PMCH, ENSG00000281344, IGF1, AC079174.1, MTERF2, PRDM4, ISCU, AC007637.1, ENSG00000279925, AC009731.1, AC079384.2,
MAP1LC3B2, SIRT4, RHOF, HPD, CCDC62, HIP1R, AC145423.3, ENSG00000178882, DHX37, ENSG00000279650, SFSWAP, RNA5SP379, ZNF605, LOC124903064, MPHOSPH8, ZMYM5, AL355001.2, SAP18, LOC124900339, LOC105370122, USP12, ENSG00000230641, RASL11A, GTF3A, ENSG00000232117,
KATNAL1, LHFPL6, ENSG00000288542, WBP4, DGKH, AKAP11, KPNA3, AL136301.1, RNY4P9, ENSG00000233672, INTS6-AS1, ATP7B, ALG11, NEK3, ENSG00000288765, LMO7, MYCBP2, LOC127898562, OBI1, SLITRK6, DNAJC3, DNAJC3-DT, AL161431.1, AL442128.2, ATP11A,
ENSG00000274922, C14orf93, DHRS4, DHRS4-AS1, CARMIL3, PSME2, AL355112.1, SPTSSA, MIR4503, SLC25A21, SLC25A21-AS1, ENSG00000289903, AL139099.1, BMP4, SAMD4A, DLGAP5, LOC101927690, TIMM9, KIAA0586, ENSG00000259093, ESR2, GPHN, ACTN1-DT, ACOT6, FLVCR2-AS1,
TGFB3, ENSG00000289347, LINC02289, SNW1, SLIRP-OT1, DIO2-AS1, AL135818.2, TRIP11, AL121612.1, CLMN, LINC02292, SCARNA13, SNORD114-21, SNORD114-22, SNORD114-23, RCOR1, PPP1R13B, PPP1R13B-DT, TEX22, TEDC1, CHRNA7, ENSG00000223509, LINC02256, ANP32AP1, GPR176-DT,
ITPKA, RN7SL487P, TP53BP1, MAP1A, SQOR, RPL32P30, SLC24A1, INTS14, TLE3, THSD4, SEMA7A, MPI, IL16, ENSG00000261549, WDR93, PEX11A, MESP2, BLM, CRTC3-AS1, ENSG00000289017, MCTP2, NR2F2, LOC124903587, NME4, WDR90,
ENSG00000228201, RPUSD1, CHTF18, PRSS22, AC003965.2, RNU1-22P, GLIS2, CORO7-PAM16, CORO7, RMI2, LOC105371083, ITPRIPL2, ENSG00000261427, RRN3P1, AC133550.3, TMEM219, GDPD3, ZNF48, SRCAP, SRCAP-AS1, PHKG2, BCL7C, MIR762, ORAI3, HSD3B7,
AC026471.3, VPS35, ORC6, MYLK3, ABCC11, RPGRIP1L, FTO, AMFR, EXOC3L1, PLA2G15, RNA5SP429, HAS3, FCSK, ENSG00000221514, IL34, ENSG00000291051, KARS1, ENSG00000166848, LOC101928708, SLC7A5-AS1, SLC7A5, ZNF469, APRT, AC092120.1, LINC02166,
ABR, INPP5K, PRPF8, AC130343.2, MIR22, ENSG00000280280, RAP1GAP2-AS1, HASPIN, ANKFY1, CXCL16, ZFP3, ZFP3-DT, C1QBP, NLRP1, NLGN2, TMEM256, ENSG00000262481, RNF227, AURKB, AC135178.4, USP43, AC118755.2, MYOCD, ARHGAP44, ARHGAP44-AS1,
LOC124903940, ENSG00000290698, PEMT, AC020558.1, ENSG00000289213, ULK2, AC015726.2, SLC46A1, ALDOC, EVI2A, AC243571.2, DDX52, SRCIN1, MED24, CDC6, ENSG00000248807, NT5C3B, DHX58, COASY, MLX, CNTNAP1, CCR10, CNTD1, COA3, WHSC1L2P,
ENSG00000244649, SLC35B1, SPATA20, TRIM25, AC015912.3, LOC101927557, HEATR6, ENSG00000267416, ENSG00000280852, ENSG00000289293, ENSG00000271779, ENSG00000290457, PRKCA, BPTF, AC005332.4, ENSG00000290793, LINC00469, MIF4GD, MIF4GD-DT, MIR3678, AC087749.2, RNF157, AC120024.1, CHMP6, CEP131,
FAAP100, ENSG00000262831, PCYT2, WDR45B, ENSG00000279613, FN3K, MYL12B, MYL12-AS1, LINC00667, ENSG00000264575, AP001496.2, RAB31, AP005264.1, ENSG00000283294, LAMA3, INO80C, ENSG00000267140, ENSG00000289891, MIR924HG, CTIF, SRP72P1, CFAP53, FECH, LOC105372143, MALT1,
MALT1-AS1, NFATC1, ENSG00000267409, PARD6G-AS1, TPGS1, ENSG00000266933, KISS1R, ENSG00000279753, IZUMO4, MOB3A, SPPL2B, TLE5, GNA11, TBXA2R, RANBP3, RANBP3-DT, RFX2-AS1, ALKBH7, SH2D3A, ZNF558, MBD3L1, AC008734.2, CARM1, CALR, MISP3,
ADGRE5, WIZ, MIR1470, MAST3, SLC25A42, AC092329.4, CCNE1, PDCD5, RHPN2, WTIP, DMKN, COX7A1, BLVRB, SPTBN4, NUMBL, CCDC97, LOC105372401, ZNF234, ENSG00000289428, NECTIN2, APOC1, EML2-AS1, QPCTL, SNRPD2, ENSG00000267395,
DACT3, PRKD2, ENSG00000269014, NAPA, NOP53, CARD8-AS1, CA11, FTL, RPS11, ADM5, AP2A1, ENSG00000269403, FPR1, ZNF611, ZNF845, HSPBP1, ZNF582, ZNF582-DT, ZNF583, ZFP28, ZFP28-DT, ZNF419, ENSG00000268107, ZSCAN18, ZNF329
